Disease: immunodeficiency 97
Species: Xenopus laevis
Database: Alliance of Genome Resources disease annotations
Description: A T cell and NK cell immunodeficiency that is characterized by variable features and and that has material basis in compound heterozygous mutation in the PIK3CG gene on chromosome 7q22.
Identifier: DOID:0061067
Synonyms: IMD97; immunodeficiency 97 with autoinflammation
Parent terms: is a autosomal recessive disease; is a T cell and NK cell immunodeficiency; is a Hereditary Autoinflammatory Diseases
Evidence codes: IEA electronic annotation

Associated genes (2):
- pik3cg.L (phosphatidylinositol-4,5-bisphosphate 3-kinase catalytic subunit gamma L homeolog): implicated via orthology, IEA based on PIK3CG (Hsa)
- pik3cg.S (phosphatidylinositol-4,5-bisphosphate 3-kinase catalytic subunit gamma S homeolog): implicated via orthology, IEA based on PIK3CG (Hsa)
